Organism: Homo sapiens
Source: Harmonizome dataset Reactome Pathways 2014
Set type: pathway

Genes (85):
- AGER (advanced glycosylation end-product specific receptor)
- APP (amyloid beta precursor protein)
- ATF1 (activating transcription factor 1)
- ATF2 (activating transcription factor 2)
- CDK1 (cyclin dependent kinase 1)
- CHUK (component of inhibitor of nuclear factor kappa B kinase complex)
- CREB1 (cAMP responsive element binding protein 1)
- DHX9 (DExH-box helicase 9)
- DUSP3 (dual specificity phosphatase 3)
- DUSP4 (dual specificity phosphatase 4)
- DUSP6 (dual specificity phosphatase 6)
- DUSP7 (dual specificity phosphatase 7)
- ECSIT (ECSIT signaling integrator)
- ELK1 (ETS transcription factor ELK1)
- FOS (Fos proto-oncogene, AP-1 transcription factor subunit)
- HMGB1 (high mobility group box 1)
- IKBKB (inhibitor of nuclear factor kappa B kinase subunit beta)
- IKBKG (inhibitor of nuclear factor kappa B kinase regulatory subunit gamma)
- IL6 (interleukin 6)
- IL6R (interleukin 6 receptor)
- IL6ST (interleukin 6 cytokine family signal transducer)
- IRAK1 (interleukin 1 receptor associated kinase 1)
- IRAK2 (interleukin 1 receptor associated kinase 2)
- IRAK4 (interleukin 1 receptor associated kinase 4)
- JAK1 (Janus kinase 1)
- JAK2 (Janus kinase 2)
- JUN (Jun proto-oncogene, AP-1 transcription factor subunit)
- MAP2K1 (mitogen-activated protein kinase kinase 1)
- MAP2K2 (mitogen-activated protein kinase kinase 2)
- MAP2K3 (mitogen-activated protein kinase kinase 3)
- MAP2K4 (mitogen-activated protein kinase kinase 4)
- MAP2K6 (mitogen-activated protein kinase kinase 6)
- MAP2K7 (mitogen-activated protein kinase kinase 7)
- MAP3K1 (mitogen-activated protein kinase kinase kinase 1)
- MAP3K7 (mitogen-activated protein kinase kinase kinase 7)
- MAPK1 (mitogen-activated protein kinase 1)
- MAPK10 (mitogen-activated protein kinase 10)
- MAPK11 (mitogen-activated protein kinase 11)
- MAPK14 (mitogen-activated protein kinase 14)
- MAPK3 (mitogen-activated protein kinase 3)
- MAPK7 (mitogen-activated protein kinase 7)
- MAPK8 (mitogen-activated protein kinase 8)
- MAPK9 (mitogen-activated protein kinase 9)
- MAPKAPK2 (MAPK activated protein kinase 2)
- MAPKAPK3 (MAPK activated protein kinase 3)
- MEF2A (myocyte enhancer factor 2A)
- MEF2C (myocyte enhancer factor 2C)
- MYD88 (MYD88 innate immune signal transduction adaptor)
- NFKB1 (nuclear factor kappa B subunit 1)
- NFKB2 (nuclear factor kappa B subunit 2)
- NFKBIA (NFKB inhibitor alpha)
- NFKBIB (NFKB inhibitor beta)
- NOD1 (nucleotide binding oligomerization domain containing 1)
- NOD2 (nucleotide binding oligomerization domain containing 2)
- PELI1 (pellino E3 ubiquitin protein ligase 1)
- PELI2 (pellino E3 ubiquitin protein ligase family member 2)
- PELI3 (pellino E3 ubiquitin protein ligase family member 3)
- PPP2CA (protein phosphatase 2 catalytic subunit alpha)
- PPP2CB (protein phosphatase 2 catalytic subunit beta)
- PPP2R1A (protein phosphatase 2 scaffold subunit Aalpha)
- PPP2R1B (protein phosphatase 2 scaffold subunit Abeta)
- PPP2R5D (protein phosphatase 2 regulatory subunit B'delta)
- PTPN11 (protein tyrosine phosphatase non-receptor type 11)
- RELA (RELA proto-oncogene, NF-kB subunit)
- RIPK2 (receptor interacting serine/threonine kinase 2)
- RPS27A (ribosomal protein S27a)
- RPS6KA1 (ribosomal protein S6 kinase A1)
- RPS6KA2 (ribosomal protein S6 kinase A2)
- RPS6KA3 (ribosomal protein S6 kinase A3)
- RPS6KA5 (ribosomal protein S6 kinase A5)
- S100A12 (S100 calcium binding protein A12)
- S100B (S100 calcium binding protein B)
- SAA1 (serum amyloid A1)
- TAB1 (TGF-beta activated kinase 1 (MAP3K7) binding protein 1)
- TAB2 (TGF-beta activated kinase 1 (MAP3K7) binding protein 2)
- TAB3 (TGF-beta activated kinase 1 (MAP3K7) binding protein 3)
- TLR10 (toll like receptor 10)
- TLR5 (toll like receptor 5)
- TRAF6 (TNF receptor associated factor 6)
- TYK2 (tyrosine kinase 2)
- UBA52 (ubiquitin A-52 residue ribosomal protein fusion product 1)
- UBB (ubiquitin B)
- UBC (ubiquitin C)
- UBE2N (ubiquitin conjugating enzyme E2 N)
- UBE2V1 (ubiquitin conjugating enzyme E2 V1)

Gene list: Toll Like Receptor 10 (TLR10) Cascade
Link: http://www.reactome.org/PathwayBrowser/#/R-HSA-168142
